# urticaria

Organism: Mus musculus
Source: Alliance of Genome Resources disease annotations
Evidence codes: IEA electronic annotation

A skin disease characterized by skin rash notable for pale red, raised and itchy bumps, located in the upper dermis.

Associated genes (19):
- H2-Eb2 (histocompatibility 2, class II antigen E beta2): implicated via orthology, IEA based on HLA-DRB1 (Hsa)
- Ccr3 (C-C motif chemokine receptor 3): marker via orthology, IEA based on CCR3 (Hsa)
- Sod2 (superoxide dismutase 2, mitochondrial): marker via orthology, IEA based on SOD2 (Hsa)
- Ccr5 (C-C motif chemokine receptor 5): implicated via orthology, IEA based on CCR5 (Hsa)
- Gstm1 (glutathione S-transferase, mu 1): implicated via orthology, IEA based on GSTM1 (Hsa)
- Ccr2 (C-C motif chemokine receptor 2): implicated via orthology, IEA based on CCR2 (Hsa)
- Gstm3 (glutathione S-transferase, mu 3): implicated via orthology, IEA based on GSTM1 (Hsa)
- Gstm2 (glutathione S-transferase, mu 2): implicated via orthology, IEA based on GSTM1 (Hsa)
- Nlrp3 (NLR family, pyrin domain containing 3): implicated via orthology, IEA based on NLRP3 (Hsa)
- Gstm6 (glutathione S-transferase, mu 6): implicated via orthology, IEA based on GSTM1 (Hsa)
- Crp (C-reactive protein, pentraxin-related): marker via orthology, IEA based on CRP (Hsa)
- Il18 (interleukin 18): marker via orthology, IEA based on IL18 (Hsa)
- Bdnf (brain derived neurotrophic factor): marker via orthology, IEA based on BDNF (Hsa)
- Ptpn22 (protein tyrosine phosphatase, non-receptor type 22 (lymphoid)): implicated via orthology, IEA based on PTPN22 (Hsa)
- Ltc4s (leukotriene C4 synthase): implicated via orthology, IEA based on LTC4S (Hsa)
- Ngfr (nerve growth factor receptor (TNFR superfamily, member 16)): marker via orthology, IEA based on NGFR (Hsa)
- Adrb2 (adrenergic receptor, beta 2): implicated via orthology, IEA based on ADRB2 (Hsa)
- H2-Eb1 (histocompatibility 2, class II antigen E beta): implicated via orthology, IEA based on HLA-DRB1 (Hsa)
- F2 (coagulation factor II): marker via orthology, IEA based on F2 (Hsa)

Further genes annotated to more specific terms (16):
Adgre5, H2-D1, H2-K1, H2-L, H2-Q1, H2-Q10, H2-Q2, H2-Q4, H2-Q6, H2-Q7, H2-Q8, H2-T23, Il1rn, Nlrc4, Nlrp12, Plcg2

Identifier: DOID:1555
Synonyms: Hives; urticarias
Parent terms: is a Immediate Hypersensitivity; is a vascular skin disease
Child terms with annotated genes: Muckle-Wells syndrome (2); physical urticaria (1); familial cold autoinflammatory syndrome (4); familial cold autoinflammatory syndrome 3 (1); Melkersson-Rosenthal syndrome (11)
